Salvelinus alpinus: curated Gene Ontology annotations
Source: UniProt-GOA
Evidence codes: IDA direct assay; ISS sequence or structural similarity

cadmium ion binding (molecular function, GO:0046870)
- mta (Metallothionein A): enables, ISS

cholesterol transfer activity (molecular function, GO:0120020)
- star (Steroidogenic acute regulatory protein): enables, ISS

zinc ion binding (molecular function, GO:0008270)
- mta: enables, ISS

axon (cellular component, GO:0030424)
- Q8AYB4 (Parvalbumin): located in, ISS (part of Purkinje cell; part of vestibulolateralis lobe)

axon terminus (cellular component, GO:0043679)
- Q8AYB4: located in, ISS (part of Purkinje cell)

cytoplasm (cellular component, GO:0005737)
- salarin (Cystein proteinase inhibitor protein salarin): located in, ISS

dendrite (cellular component, GO:0030425)
- Q8AYB4: located in, ISS (part of Purkinje cell; part of corpus cerebelli)

extracellular region (cellular component, GO:0005576)
- cLepA1 (Leptin): located in, IDA PMID:19362558
- B2m (Beta-2-microglobulin): located in, ISS
- L7NL60 (Beta-2-microglobulin): located in, ISS

mitochondrial matrix (cellular component, GO:0005759)
- star: located in, ISS

mitochondrial outer membrane (cellular component, GO:0005741)
- star: located in, ISS

perinuclear region of cytoplasm (cellular component, GO:0048471)
- cLepA1: located in, ISS (part of liver parenchyma; part of biliary ductule; part of bile canaliculus)

vacuole (cellular component, GO:0005773)
- salarin: located in, ISS

glucocorticoid biosynthetic process (biological process, GO:0006704)
- star: involved in, ISS

innate immune response (biological process, GO:0045087)
- B2m: involved in, ISS
- L7NL60: involved in, ISS

intracellular cholesterol transport (biological process, GO:0032367)
- star: involved in, ISS

protein complex oligomerization (biological process, GO:0051259)
- mta: involved in, ISS

response to cadmium ion (biological process, GO:0046686)
- mta: involved in, ISS

response to copper ion (biological process, GO:0046688)
- mtb (Metallothionein B): involved in, ISS (occurs in gill filament; occurs in gill lamella)
- mta: involved in, ISS; involved in, ISS (occurs in gill filament; occurs in gill lamella)

response to mercury ion (biological process, GO:0046689)
- mta: involved in, ISS

response to virus (biological process, GO:0009615)
- B2m: involved in, ISS
- L7NL60: involved in, ISS

response to zinc ion (biological process, GO:0010043)
- mta: involved in, ISS
